# dendrite self-avoidance

Organism: Canis lupus familiaris
Source: Gene Ontology annotations
Aspect: biological process
Evidence codes: IBA biological aspect of ancestor; IEA electronic annotation

The process in which dendrites recognize and avoid contact with sister dendrites from the same cell.

Genes annotated directly (6):
- LOC119881742 (receptor-type tyrosine-protein phosphatase F-like): involved in, IBA; IEA
- NPTN (neuroplastin): involved in, IEA
- ROBO4 (roundabout guidance receptor 4): involved in, IEA
- MYOT (myotilin): involved in, IBA; IEA
- DSCAM (DS cell adhesion molecule): involved in, IBA; IEA
- BSG (basigin): involved in, IEA

Genes annotated directly: involved in, IBA (5):
- PTK7 (protein tyrosine kinase 7 (inactive))
- CNTN6 (contactin 6)
- CNTN2 (contactin 2)
- DSCAML1 (DS cell adhesion molecule like 1)
- NRCAM (neuronal cell adhesion molecule)

Identifier: GO:0070593
Synonyms: dendrite repulsion
Parent terms: is a neuron recognition
